Pathway: BIOCARTA_SUMO_PATHWAY
Species: Homo sapiens
Database: MSigDB C2, Enrichment Map gene sets

Genes (6):
- SUMO2 (small ubiquitin like modifier 2)
- SUMO3 (small ubiquitin like modifier 3)
- SAE1 (SUMO1 activating enzyme subunit 1)
- SUMO1 (small ubiquitin like modifier 1)
- UBE2I (ubiquitin conjugating enzyme E2 I)
- UBA2 (ubiquitin like modifier activating enzyme 2)
